Organism: Homo sapiens
Source: Harmonizome dataset HMDB Metabolites of Enzymes
Set type: metabolite
Association: protein-metabolite associations by manual literature curation
Measurement: association by literature curation

Genes (34):
CEL, MOGAT3, P4HB, DGAT1, SLC27A1, APOA1, CPT1A, DGAT2, APOB, LIPE, PNPLA4, CPT1B, MTTP, PNLIPRP2, LIPG, MOGAT1, CD36, CETP, APOA4, APOA5, PNPLA3, LIPF, LIPC, CES1, PNLIP,
LPL, LIPA, APOE, PLB1, MOGAT2, CPT2, PNLIPRP1, APOC3, MGLL

Gene list: TG(20:5(5Z,8Z,11Z,14Z,17Z)/22:2(13Z,16Z)/22:5(7Z,10Z,13Z,16Z,19Z))
Link: http://www.hmdb.ca/metabolites/HMDB55766
